Organism: Danio rerio
Source: Gene Ontology annotations
Aspect: molecular function
Evidence codes: IBA biological aspect of ancestor; IEA electronic annotation; ISS sequence or structural similarity

Genes annotated directly (3):
- ero1a (endoplasmic reticulum oxidoreductase 1 alpha): enables, ISS; IEA
- qsox1: enables, IEA; IBA
- qsox2: enables, IEA; IBA

GO term: flavin-dependent sulfhydryl oxidase activity
Catalysis of the reaction: [protein]-dithiol + O2 = [protein]-disulfide + H2O2 using FAD as a cofactor, leading to formation of disulfide bridges in proteins.
Identifier: GO:0016971
Synonyms: flavin-linked sulfhydryl oxidase activity
Parent terms: is a protein-disulfide reductase activity; is a thiol oxidase activity
